# H3K79me2 IMR90

Organism: Homo sapiens
Source: Enrichr library Epigenomics Roadmap HM ChIP-seq
Set type: genes marked by a histone modification in a cell type, from ChIP-seq
Resource: http://www.roadmapepigenomics.org/

Genes (1427):
CD109, TPST1, SLIRP, CEBPZ, TSEN15, PARP2, CTU2, SPATA24, KCTD6, GSTCD, SHARPIN, MED22, SNAPIN, MIR106B, FLOT2, TPRKB, ZNHIT1, PHTF2, TMSB4X, TARS2, PSG1, DHDDS, PEBP1, PIR, NFAT5,
MAP2K7, PNRC2, TRIM46, PMPCB, GNG11, TCEAL5, CHCHD7, PIGB, KTI12, RPAP3, MRPS34, SLC30A6, ERLEC1, POLDIP2, NUDT21, LSM3, HECTD3, NCAPH2, DDX27, DUSP1, PGAM1, PPME1, ZNF436, SLC38A6, COMMD4,
ZNF2, VPS16, RPUSD1, HSCB, RBM18, TMLHE, POMP, CEACAM1, TBCK, DUT, RDH10, CNTF, RNF166, TM9SF2, TM2D1, APBB3, SLFN11, PRPF40A, SNORD32A, IFITM2, SNHG10, ZNF841, CHMP6, MTFMT, ANKS1A,
PPP1R15A, PMAIP1, ZNF689, TAS2R31, ZFAND1, AIFM1, PI4KA, CEPT1, CDKN2AIP, MRTO4, UBE2A, DOCK7, MEAF6, FKTN, RETSAT, MRPL21, MRPL39, ERCC4, ECE2, FBXO11, BCS1L, CDKN1B, TTI1, TAS2R30, COPS8,
IGSF11, SMG6, MRPS10, DBI, COPA, PSG4, BANF1, UTP14C, SNHG5, BBS1, PLA2G15, RPP30, HARS2, RAB22A, COX10, XPA, MFSD8, RRN3P2, MIR329-2, CSDC2, CCDC80, RNF31, CDK5RAP2, MAGEH1, ZSCAN22,
PSG3, DHFR2, DYNLL1, MIR330, SPSB3, EIF4A3, RBM15B, NEK9, POLE, TMEM147, GBP1, ALKBH3, ACTR10, LCAT, AMDHD2, DHRS1, TFPI, LETMD1, SNORD33, COLEC10, GCAT, ARF6, PWP1, PUS7L, PARP6,
RAB33B, GOLT1B, ANXA7, PSG6, TMEM92, MIR718, OTUB1, ATP6V0D1, GJC2, HELQ, CTDNEP1, LIG1, METTL4, SUPT4H1, MYCBP, MRPL18, IL10RB, MORC2, NUP133, PNPT1, SPC25, CACNB1, COG3, CEP63, TBX2,
MRPL32, ZNF639, MIR107, XBP1, NEXN, ZNF561, IRAK4, MIR329-1, NIF3L1, FAU, APOBEC3D, CNTROB, TMEM62, GPATCH2, CEACAM5, RFNG, WDR83OS, MAF1, MTHFSD, DFFB, MGMT, BGN, ACOT1, CHEK2, SEC61B,
ATP6V0A2, RBM41, IFI27, UQCRC2, WASF1, SCG5, COX17, RAD51C, BORA, MIR339, GZF1, EEF1A1P5, SP100, MRPS18C, MAP3K11, SLC20A1, ATG2B, ZNF655, SNAPC1, DMWD, FOXRED1, SRSF9, PGAM4, COL4A6, NME7,
SRCAP, SNORA64, DCTPP1, BRMS1, DDX19A, PLRG1, NUP107, USP1, RPS6KB2, SLC30A9, DGCR6L, ATP6V1H, GRPR, IDS, NAT9, RFC2, RPL18, RPL14, ZNF267, PRPF38A, DMAP1, PLXNA1, GTPBP4, CBLL2, YLPM1,
PLOD3, RAD54L, TBCCD1, IPO11, NHLRC2, SRP9, GALNT4, MLLT11, PSG8, PRKRIP1, BOLA3, SMAGP, FOXM1, SMARCD1, METTL17, PYCR1, XRCC6, RPL4, CEP104, MUTYH, MOCS3, MVP, SCN9A, HMGCL, VTI1A,
CEACAM21, DAP3, NEIL3, TAS2R45, SLC35F5, ST13P5, B4GALT2, ACOX1, PCMTD1, IRAK3, HIGD2B, CBLL1, ZNF800, ACOT8, MRPS26, ARL3, WDR90, TSR1, NUPR1, RPL36A, COA5, ZNF830, USP20, ZNF174, SLC9A7,
KIAA0586, MASP1, EXO1, EIF3K, TAF3, CLDN20, NUP188, TOM1L1, FBF1, ANKRD49, PRKAR2B, RABL2A, MIR181B2, KIAA0319L, XPO5, CAPN10, TMEM126A, ATP6AP2, ITFG1, TANC1, MRS2, SCYL2, KIAA1143, GPKOW, ERGIC3,
TOMM22, MIR31, IDH3G, TIMM10, MRPL43, KIF7, GOLGA2, SPG21, BDP1, BCAP29, PRPH2, POLR2J2, PSME2, TRIM55, SDCBP2, PHKB, GPR75-ASB3, YIPF6, LPAR6, CAMTA2, RCE1, DISP1, TRPA1, GTF2H5, TIMM8B,
PRDX2, COL15A1, TYW3, BRSK1, COQ4, LARP7, PCK2, AKT3, CBX3, TRAPPC4, SF3A2, UBE2G2, CUEDC2, MED29, BNC2, POLK, TERF2IP, DKK1, ZNF266, RAN, EID1, MRPS5, RAB11FIP2, MAGOHB, MIR762,
BPHL, ZFP82, PLAG1, NSMCE1, CSPP1, VCPIP1, LRFN3, BCKDHA, RFC5, DDX47, ALG2, PRR12, FKBP15, EID3, RNF20, COMMD2, SIKE1, INVS, ADAMTS13, ELMOD3, PYROXD2, MIR22, DEAF1, APBA2, COMMD8,
ANKRA2, STXBP4, ABHD5, CHEK1, EEF1A1, DPY30, KIF20A, TMSB10, CHUK, LZTR1, TAX1BP3, CEP95, EIF2B1, PMS1, POT1, NUF2, SMPD4, FAM204A, CDKAL1, CHAF1B, MOCS2, NID2, PPWD1, DZIP3, BAG5,
ACTB, APOBEC3B, SLC25A12, JAZF1, BRAP, FKBP8, CTSZ, ST13P4, ADHFE1, KDM4F, CD55, CALCOCO1, AARS2, KRTCAP2, MZT2A, PYROXD1, POFUT4, AHSA1, SLC3A2, KNTC1, UEVLD, CDC123, PPP2R2D, LYSMD1, ACAT2,
PSMG3, BLZF1, PDZD11, HOMER3, UCK1, NDUFA6, DOLK, TSTD2, MIR744, ZFYVE26, INTS4, TMEM161A, ZNF142, NAA60, MAGI3, IK, THOC1, RNF115, INPP5F, IKBKG, C1RL, NDUFB1, PREPL, PRPF4, RFX3,
MRI1, TACO1, ACTR3B, TYW5, DDA1, MZT1, SWI5, KIF4B, TAS2R33, RGS5, ZNF580, RPL27A, ANKIB1, POLR2G, OCRL, GTF2H3, ID1, MAGOH, EIF2D, APH1A, APOBEC3H, RBM42, SNAPC3, CHMP3, DPH3,
TYMS, CRYZ, NCKIPSD, ARMCX1, TUG1, XTBD1, TUBB4B, DHX30, POLR2K, KBTBD3, ASB7, ZKSCAN4, CENPQ, POLR1C, ERAL1, POC1B-GALNT4, MRPS11, LIN9, LRRC49, URB1, GABPB1, TEN1, RFXAP, HHEX, FBRS,
ZNF398, ZC3H10, MIRLET7F1, SCNM1, SAAL1, ANKRD42, ROMO1, LRP12, PURA, UNC119B, SPATA25, SUN2, CENPI, CLCN2, RNF123, PSG7, SQSTM1, BMPER, ORC5, HSPE1, APOBEC3G, DCAF13, BRAF, HSPD1, GNS,
ETV5, RAD54L2, GIT2, CHM, POLE3, AASDHPPT, FBXL6, TAS2R50, MCM3AP, CCT6B, MIR125A, ZNF473, C1QBP, CYTH3, KCNJ8, NDUFS8, SCN8A, UQCR10, NXNL2, PPIE, THAP4, RNF103-CHMP3, HIGD2A, VPS35, ZNF236,
GPR137, IMP4, TMEM161B, ZNF420, FBXO3, ENO2, IMPA1, TSLIG1, DLAT, SUCLA2, FKBP14, ME1, POLR2F, CARD10, LRRN3, CHMP5, NDC80, STX4, TMEM138, GHITM, ELP2, CENPE, PILRB, UBL7, TCP1,
YY1AP1, NFRKB, DPM1, SMARCAL1, KCTD21, TUFM, METTL6, ZNF322, MTRF1, POLH, ELF1, DHFR, CDK5RAP3, SNRPE, ST13, NADSYN1, ELOVL1, CCDC43, UTP14A, ATG3, PRSS53, EDF1, LMAN1, POLB, NCAPG,
ZC3H13, MIRLET7E, HMMR, MIR770, XAB2, PHLDA1, IL6, TRAIP, WDR91, SOCS4, TAF1A, MIR25, SIL1, SLC35D1, NHSL1, VMA21, INO80E, DHX37, SPHK1, NFKBIB, MIR323A, TBC1D25, ARFIP2, MXRA7, TAS2R43,
SETD5, CCDC138, SLC38A12, OTUD6B, COPS7A, RAB30, IRAK1, EMP3, TMEM44, BRD7, SGSH, NUDT6, ZMAT5, TAS2R19, GAS5, ATP6V1D, LGALS1, AHR, CABIN1, PAQR3, DEPDC1B, KDM4E, TOR1B, ZNHIT6, TMEM141,
GON4L, CCNK, RPPH1, MIR103A1, IRF3, DCTN6, SNAPC4, FXYD5, MZT2B, MOAP1, GMPPB, GOT1, AP4B1, IFI27L1, STIL, CEP97, P2RX4, CCDC82, SYT16, YIPF2, TAPBPL, OGG1, MED19, HS2ST1, SIRT2,
DEPDC7, MIR299, EME2, TRAPPC1, NFKBIA, PRKAR2A, HNRNPA2B1, SYNJ2BP, TEFM, COX6A1, SSR4, SRM, POFUT2, P4HB, SMARCE1, BTBD9, HERC3, ADAM32, TCEAL1, ZNF319, SNHG8, MCM4, ERCC3, ZSCAN29, SLC39A6,
CEACAM7, GTF2E1, SIRT6, CMTM6, HEATR3, SNRNP27, DLG1, HEATR5B, YIPF3, PLK1, TADA2A, PAFAH1B3, CTR9, PARG, CENPP, IFI27L2, TIMM23B, SNORD35B, RAD51AP1, GMDS, PCGF2, HARBI1, DIS3L2, SNHG7, CDYL2,
LRSAM1, EXOC4, CDC25A, PHF23, CDK5RAP1, UQCRHL, PPAT, TIMM23, RPL22L1, TMEM80, NLE1, INTS12, TMEM214, DNAH5, ST3GAL4, HSPA8, RINT1, TMEM208, SMC2, DLGAP5, FZD8, GADD45B, ZKSCAN3, NOL8, UCN2,
PNKD, MIR496, MIR92A1, GLOD4, TOP3A, GMPPA, MPG, CTNNBL1, PML, TOE1, ORC1, SLC9A6, DHX38, ABT1, MYL6, HADHB, ENSA, BRIX1, DUS4L, TAS2R46, METTL2B, EIF2A, MRPS12, SNAI2, HSPB1,
TMEM43, MIR30C2, DCTN5, NSA2, RAD51, CKLF, KCTD13, MRPL42, CITED2, NUP214, XRCC1, CNPY4, SEPHS2, RFXANK, GTF2F1, AP1AR, NNT, MIR17, UFL1, YTHDC2, PSMB7, NNMT, ARHGAP29, NOP56, RAP1GDS1,
PRPS2, NOP16, HTRA2, RPL8, KDM4D, ANAPC1, RDH14, DNAJC30, CDK8, RPL9, SRP14, WFDC3, CCZ1B, PRKDC, MT1X, CCDC66, PATL1, NFKBID, SLC7A6OS, CEP76, ATG4C, COG5, UBL4A, NDUFA1, ARL6IP6,
MRPS25, CCNL2, MRPS16, KHDRBS3, SARS2, NDUFS1, PIGK, DEDD2, CCDC159, FOXJ3, SUPT7L, LOXL3, DHX57, ERI2, EXOC5, RPLP2, GBP3, TECPR1, FER, ING3, MED12, IKZF4, NEDD4, GABPA, PLEKHG2,
IRGQ, COL7A1, MRPS7, SH2B1, ADAMTSL1, CGGBP1, DPP3, MIR99B, ZSWIM3, TMCO1, RPS28, STXBP5, RPL26L1, RAB34, SLC4A1AP, NCDN, FUCA2, FOXF2, TCEAL8, JRKL, NUB1, SETDB1, ANKZF1, SDF2, SF3B5,
ANTXRL, RBM24, COPS7B, FIS1, TM9SF1, ACYP1, CLPTM1L, VPS45, SMC6, GTF3C6, KIF24, MIR19B1, TMX3, ATG4B, CWF19L1, GOLGA7, MRPL46, DBR1, DPH5, FAHD2A, MAST2, VPS18, HOXB7, MCM8, SLC75A1,
DDX28, ZMPSTE24, VPS28, PPIL3, CDCA3, RRP9, THOC3, BLOC1S1, SH3TC2, RBBP4, POLR2J, POLR2L, VCP, ST3GAL3, MTBP, ADIPOR2, HELZ, CCDC59, HSD17B10, NOP2, BCCIP, RNF139, GDE1, ATR, TBC1D13,
GPR21, RPS25, RABL3, CEP290, TRAPPC11, SETD3, PBX2, RANGRF, BAP1, CHAC2, PIGS, BET1L, ARHGEF18, PTMS, MET, UQCRH, ZNF583, DPH3P1, SNAP29, NT5DC2, POP4, RPL23A, GNRH1, STOML2, DNAJC17,
NDUFA7, TOMM6, COMMD10, NAB1, CRIPT, TAS2R20, VMA12, GPS1, MRPL48, TATDN3, RPS23, AUP1, ACVR2A, CENPK, KDM6A, FUNDC1, WDR26, KIF3B, MIR93, DPAGT1, WDR37, SPTLC1, NSMCE2, APOBEC3F, PIH1D1,
UBR7, CHML, UBXN2B, HADHA, TRMT6, NUDT16, PDCD11, DECR2, MT2A, SLC9A8, RALGAPA2, NCBP1, MTMR14, MED25, FAM114A2, TXLNG, PSMB1, GLB1, RPL30, PPDPF, LRRC41, SMG8, IFITM3, ESR2, VDAC3,
LANCL2, PFDN5, SMCR8, TMX2, SERPINB8, THUMPD3, ACP2, NUP88, TRIM61, MED30, SLFN13, PHB2, PSMA5, RABL2B, MIR539, MRPL13, TMEM150A, PIGY, TCEAL3, FLII, NFS1, HTR2B, ZDHHC6, RSL1D1, LIAS,
RNF141, EPB41L3, TTC38, CUTC, NLRP10, SOD2, CYCS, IGHMBP2, COL6A1, UROD, IDH3A, DTYMK, FZD7, RNF214, RUVBL1, SLC13A3, AKR1A1, ZNF880, DCLRE1B, POLR2H, PARD3B, PEX26, MYL6B, DNTTIP1, USF1,
BCKDHB, CEACAM6, MTX2, TAF11, INTS5, YOD1, TUBA1B, NLRC5, LRWD1, KIF4A, CASK, USP5, RFC3, RPL12, ARL6IP4, MIRLET7A1, ALDOA, TMEM60, TOMM5, LMF2, CPSF2, TAF2, GTF2H1, EEF1B2, RPL21,
SYVN1, TSPAN4, MOSPD2, CCZ1, ALAS1, MBD1, ATP8B2, GATC, SIGMAR1, DDX51, ZNF408, ZNF213, GKN1, GPR150, FBN2, RPL26, EAF1, ZSWIM7, STX5, KIF15, UBL5, NR1H3, TMEM126B, RIC8A, MAN2A2,
CLOCK, APPL1, PAF1, TRMT5, TMEM203, NDE1, MFAP1, IDH3B, FKBP2, TRIM13, IMMT, MIR18A, ZNF248, RNF113A, NSL1, TCF12, ATE1, CSGALNACT1, MRRF, TAS2R36, IL11, PRKACB, TUBGCP6, TRIM23, TMEM98,
MED20, PSMD7, CDC26, MFAP3, NR2F1, YRDC, ZNF836, ZNF597, ATG13, METTL2A, CWC15, SNRNP200, NXT1, TFAM, MRPL50, UPF3B, EIF1AD, POLR3C, GDAP2, ATG12, PLEKHA8P1, RMND1, GIGYF1, TIMCC, MRPL16,
TOPBP1, BRWD1, TPR, ERP44, MDH1, SAT2, PRR16, ZNF23, MIR411, ATP6V0A1, AFG2A, NUDT15, PRMT7, NUDT22, ATG4D, PDHB, ATG9A, HERPUD2, OPHN1, PSMA2, TMEM95, MIR154, DNTTIP2, PSMD5, IBA57,
LIN37, HDHD3, NIT2, PSG9, NR1D1, VAMP4, MIR484, UGGT2, UXT, NDUFA2, SUPT6H, ALKBH1, INTS1, TTF2, GTF3C3, OXNAD1, TEX14, COL1A1, PDK1, RBM28, CFL2, TAF6, BAG1, RSPRY1, SRR,
CLPB, COX15, VRK2, ESF1, COX11, TIGD2, UTP15, ACAD10, KLHL28, ANO4, WDR3, MTMR11, RPL7A, TAF1D, LIG3, ATF4, OCIAD1, ALG3, TXNL4B, GLRX5, WDR24, DNAJB11, PIBF1, ZNF358, SPOPL,
ZWILCH, MTX3, RRM2, RPS13, FBXL14, METTL18, INTS10, CNPPD1, PRPF31, MIB2, LRCH2, RPL15, KAT8, ANAPC16, DNAJB14, KBTBD8, SRP72, SLC9B1, ENTPD7, KCNE4, FAHD2B, CDH13, ZNF277, MSH3, PRR19,
MFF, TRPC1, RAD9A, TRIM17, DDX5, HDAC8, DNAJC19, ZNF562, XPNPEP3, NLRP1, TIMM9, GAN, YIPF5, DDX18, PSAT1, ANGPT1, COL4A5, ATG16L2, RNF167, SQLE, GFM2, ZNF629, YAF2, KALRN, EMG1,
MORN2, EXOSC10, COX7C, EXOSC5, KISS1, ARSA, KCTD18, NDUFA9, MIR487B, DNAJB9, RHOF, TRAF6, PSPC1, YIPF1, ZFYVE9, GUSB, NOC4L, POLR2J3, HHIP, UROS, MDH2, EIF2S1, DNAJC8, DDX19B, AP3M1,
ASMT, NCSTN, WDR11, STAT1, BYSL, DIS3, ARHGAP1, MSL3, PON2, FGFR1OP2, MAD2L1, UNC50, HIPK1, TMPPE, MBD5, DUSP28, KLF10, NEU1, FKBP10, TMTC3, PHLPP2, PTDSS1, TBC1D22B, CSNK2A2, NKIRAS1,
CAPN2, FAM89B, OGFOD1, RRP15, PLEKHA8, TFPT, CDC42SE1, PDCD6IP, CHTF18, STYXL1, COMMD9, DGCR6, JPX, GBP2, CHD3, MIR1197, GPATCH4, TEX22, ASB3, RASGRF2, ITGBL1, MIR19A, APOOL, PCDHGA6, PIGF,
SYF2, PIGW, LPCAT2, ATXN1, SEC61A2, APOL6, SLC67A2, AP1S2, TMEM9, DPY19L4, MIR758, ORC4, ZNF426, MRPS23, POLR2I, RRN3, DROSHA, SPATA17, RBPMS, ACOT2, HPS5, ANXA4, TUBGCP4, BRD8, PCSK7,
ZNF593, THBS3, HSPA13, PTPDC1, DNAL4, SAXO6, CST3, DUS1L, TBCEL, PMS2, UFC1, HEXB, PHF20L1, CHCHD4, SLC26A11, TIPIN, AP3S1, ACOX3, HIRIP3, SPOP, MIR20A, PEX1, SIX1, TIMMDC1, MED21,
BTD, HACL1
